Gene list: Eccrine mucinous carcinoma
Species: Homo sapiens
Database: Enrichr library Rare Diseases AutoRIF Gene Lists
Set type: genes associated with a disease
Resource: https://amp.pharm.mssm.edu/geneshot/

Genes (18):
MYB, MAK, SOX10, COIL, C6, CEACAM5, GAN, INA, DCD, APOD, CD34, WT1, NODAL, ACCS, KIT, CD1A, PIP, GATA3
